94T778
Homo sapiens, Harmonizome dataset DepMap CRISPR Gene Dependency

Well-Differentiated Liposarcoma cell line (Cancer Dependency Map)

Link: https://depmap.org/portal/cell_line/ACH-001795
Set type: cell line
Association: gene-cell line associations by sensitivity of cell line to gene knockdown
Measurement: relative cell proliferation

Genes (355):
MYOC, PLCXD3, HINT1, KCNC2, SOX1, CERS3, METTL13, C1orf105, EFNA5, ARHGEF25, MYO9A, NR2C1, GLIPR1, ADGRF5, FBXO4, RAPGEF6, HMGA2, SIM2, CHSY3, H2AZ2, NDFIP2, HDDC3, PDE8A, TRAT1, ZNF853,
ITGB3, ZNF705B, CDC42SE2, B4GALNT1, BNC1, CEP44, SNCAIP, CPM, BEST3, MINAR2, GLIPR1L1, ZBTB4, RBM6, PSIP1, FNIP1, CNN3, BICC1, ATG4C, RHOG, HDLBP, NSFL1C, FBXL17, TTC23, COMMD6, PLA2G7,
OR13C5, BCL2L11, FRMD4A, HS2ST1, PLCE1, SIRT3, TRIO, IL1R1, RNF25, SLC39A1, TM9SF2, CXCL6, GOSR1, CSK, MOCS2, ACVR1B, SLC12A2, ACVR2A, PAK4, PIGU, BCAR3, SLC35E3, USP35, TMEM204, UGCG,
GNPTAB, NDST1, INPP5K, AXL, RNF11, RSU1, SMARCC2, TMEM213, RGL1, LPAR1, UFSP2, CTXN3, LYRM7, FITM2, TIAL1, PAX8, LIF, AAAS, PHACTR4, PRRT4, PURB, LEFTY1, CDH2, TBX3, SLC6A18,
DNAJC2, WDR59, DAZAP1, LMNB1, MEP1A, UVRAG, MORF4L1, DHX29, CAMKK2, TOM1L2, STT3B, PIGK, MGLL, DRG2, LUC7L, SIK2, RAD51B, COG5, BNC2, BEND7, API5, UCHL3, PPP1R35, EIF2A, PTPN1,
TNR, BCAR1, UPF3B, C2orf78, PLPP3, SEPTIN2, CRK, SPTLC2, GPAA1, SGSM3, SIN3B, NFIC, NUP42, CEP68, MDC1, PDS5B, HIF1A, ARID4B, DLG5, OR5B2, FGFR1, TFG, PIGT, ARHGEF40, BECN1,
LCE2D, USF2, ELAVL1, TBC1D10A, SECISBP2L, ZBTB44, ARID1A, ZYX, EXTL3, SS18, PDE6G, ZNRF1, MAN2A1, MAPKAP1, TEAD1, SENP2, DOT1L, SLC35H1, FAM170A, OR5D16, CPEB4, VPS39, COL13A1, DDX19A, TAF4,
DOCK7, SEBOX, GLIS3, ERCC6L, FN3KRP, CACUL1, MARCHF9, NSRP1, GLIS1, TBC1D10B, KXD1, NEURL4, HNRNPD, MAGEA6, HHEX, NCSTN, ZNF319, CD276, SEPTIN9, BASP1, VWA8, SYTL2, NBN, PRKAR1A, FAM13C,
CAPZA1, TRAPPC12, DCLRE1C, GLCE, ESCO2, SEC62, CEP152, FBXL4, FAM3B, C19orf25, GUCA1B, FLCN, MGRN1, CCDC120, PRB2, UBALD2, TSLIG2, ELMO2, JUN, AMELX, NCF1, PRRC2C, MFHAS1, RRAS2, COG7,
SERF2, ING2, ANGPT4, TFPT, NFKB2, CIDEA, GATAD1, INPP5A, LRRTM1, CEP295, SLC25A38, DYNLT5, MBTD1, TIGD3, LILRA5, DCTN1, IGFALS, FGFR1OP2, VAC14, TNFAIP3, CASK, GRM2, CTNND1, ZNF827, KIFC1,
SUN3, CCR7, LZTS2, HLA-DOA, MTMR3, FBXO42, CD300A, SDC4, MGAT1, SHOC2, FAHD2B, ETFB, MSX1, ZFR, OTOP3, COG6, KLK14, LRIG2, KCNJ16, KMT2A, SSR2, ANKRD26, MESD, ALG8, PDZRN3,
PIGW, BCAP31, UNC5C, ARMC8, TEDC1, SIGLEC5, RALGPS2, PHF6, DEF6, LCE6A, NEFH, DOLPP1, DENND1B, P2RX5, PLIN5, YES1, FZR1, PXK, STT3A, TMEM119, WFDC5, SALL2, MRGPRX2, EBF4, AGAP9,
EML3, HMGXB3, SPOCK2, MATN4, YAP1, MARK2, TRABD, FADS6, LIG1, OR2C1, LIN7C, FGFR2, TMCO6, TRIR, DNAI2, CMIP, ZC3H10, UFC1, MAGEB3, RBM33, GOLGA2, RICTOR, LEMD2, RANBP9, MRC2,
PRRC1, CBLB, HAO2, IKBKG, HMGN1, MEN1, SLC26A4, ZSWIM8, ARC, FAAH, PKN2, GUCA2A, VCL, ZFAND3, INMT, ARID3C, PRTN3, TMEM18, PDE10A, CARD10, B4GALT5, SEC61A2, SFTPA1, CDC50A, ZFP36L1,
NONO, MATR3, NDUFS4, PATJ, NUP35
